Organism: Homo sapiens
Source: Harmonizome dataset COMPARTMENTS Curated Protein Localization Evidence Scores
Set type: cellular component
Association: protein-cellular component associations by integrating evidence from manual literature curation
Measurement: association by literature curation

Genes (7):
GP6, SCIMP, TSPAN9, ADAM10, TSPAN14, TSPAN15, TSPAN33

Gene set: tetraspanin-enriched microdomain
A pre-organized unit composed either of adhesion molecules (mainly integrins and members of the Ig superfamily), signaling receptors and/or enzyme-enriched plasma membrane domains that compartmentalizes cellular processes. Tetraspanin-enriched microdomains might be specially suited for the regulation of avidity of adhesion receptors and the compartmentalization of enzymatic activities. (Gene Ontology, GO_0097197)
